Disease: 46,XY sex reversal 2
Species: Homo sapiens
Database: Rat Genome Database disease ontology annotations
Description: A 46 XY sex reversal characterized by an XY karyotype, phenotypically female genitalia and failure to develop secondary sexual characteristics at puberty including menstruation that has material basis in hemizygous duplication of the NR0B1 gene on chromosome Xp21.2.
Identifier: DOID:0111777
Synonyms: 46XY sex reversal 2, dosage-sensitive; 46,XY sex reversal, DAX1-related; dosage-sensitive sex reversal; DSS; SRXY2
Parent terms: is a X-linked monogenic disease; is a 46,XY complete gonadal dysgenesis
Evidence codes: EXP inferred from experiment; IAGP association of genotype and phenotype

Genes annotated directly (1):
- NR0B1 (nuclear receptor subfamily 0 group B member 1): EXP from CTD; IAGP from ClinVar; IAGP from OMIM; 14 more
